CLEC4E (Homo sapiens): relations recorded in curated interaction databases

CLEC4E interacts with AAAS (BioGRID) [PMID 34709727]; AARS1 (BioGRID) [PMID 34709727]; ABCA2 (BioGRID) [PMID 33961781]; ABHD12 (BioGRID) [PMID 33961781]; ACSL3 (BioGRID) [PMID 34709727]; ACTC1 (BioGRID) [PMID 34709727]; ACTN1 (BioGRID) [PMID 34709727]; ACTN4 (BioGRID) [PMID 34709727]; ACTR2 (BioGRID) [PMID 34709727]; ACTR3 (BioGRID) [PMID 34709727]; ADGRG1 (BioGRID) [PMID 33961781]; AFG3L2 (BioGRID) [PMID 34709727]; AGPAT1 (BioGRID) [PMID 33961781]; AIF1L (BioGRID) [PMID 34709727]; AIMP1 (BioGRID) [PMID 34709727]; ANKLE2 (BioGRID) [PMID 34709727]; ANO6 (BioGRID) [PMID 33961781, 34709727]; ANXA5 (BioGRID) [PMID 34709727]; APP (BioGRID) [PMID 34709727]; APRT (BioGRID) [PMID 34709727]; ARFGAP2 (BioGRID) [PMID 34709727]; ARHGAP1 (BioGRID) [PMID 34709727]; ARL6IP5 (BioGRID) [PMID 34709727]; ARPC2 (BioGRID) [PMID 34709727]; ARPC3 (BioGRID) [PMID 34709727].
CLEC4E interacts with ARPC4 (BioGRID) [PMID 34709727]; ATIC (BioGRID) [PMID 34709727]; ATP1A3 (BioGRID) [PMID 33961781]; ATP1B3 (BioGRID) [PMID 34709727]; ATP2A2 (BioGRID) [PMID 34709727]; ATP6AP1 (BioGRID) [PMID 34709727]; ATP6AP2 (BioGRID) [PMID 34709727]; ATP6V1F (BioGRID) [PMID 34709727]; ATPAF2 (BioGRID) [PMID 34709727]; AUP1 (BioGRID) [PMID 34709727]; BANF1 (BioGRID) [PMID 34709727]; BCAP31 (BioGRID) [PMID 34709727]; BSG (BioGRID) [PMID 34709727]; CALM1 (BioGRID) [PMID 34709727]; CALM2 (BioGRID) [PMID 34709727]; CALM3 (BioGRID) [PMID 34709727]; CALR (BioGRID) [PMID 34709727]; CALU (BioGRID) [PMID 34709727]; CAMLG (BioGRID) [PMID 34709727]; CANX (BioGRID) [PMID 33961781]; CAPZA2 (BioGRID) [PMID 34709727]; CBR1 (BioGRID) [PMID 34709727]; CBR4 (BioGRID) [PMID 33961781]; CCDC115 (BioGRID) [PMID 34709727]; CCDC47 (BioGRID) [PMID 34709727].
CLEC4E interacts with CCPG1 (BioGRID) [PMID 34709727]; CDK5RAP3 (BioGRID) [PMID 34709727]; CDKAL1 (BioGRID) [PMID 34709727]; CHMP7 (BioGRID) [PMID 34709727]; CKAP4 (BioGRID) [PMID 34709727]; CLCC1 (BioGRID) [PMID 34709727]; CLCN3 (BioGRID) [PMID 33961781]; CLCN7 (BioGRID) [PMID 34709727]; CLEC4D (BioGRID) [PMID 34709727]; CLGN (BioGRID) [PMID 33961781, 34709727]; CLPX (BioGRID) [PMID 34709727]; CLTA (BioGRID) [PMID 34709727]; CLTC (BioGRID) [PMID 34709727]; CNBP (BioGRID) [PMID 34709727]; CNNM3 (BioGRID) [PMID 34709727]; CPD (BioGRID) [PMID 34709727]; CTPS2 (BioGRID) [PMID 33961781]; CXCL9 (IntAct/BioGRID) [PMID 32296183]; CYP2S1 (BioGRID) [PMID 33961781]; DDOST (BioGRID) [PMID 34709727]; DDRGK1 (BioGRID) [PMID 34709727]; DDX19A (BioGRID) [PMID 34709727]; DDX19B (BioGRID) [PMID 33961781]; DHCR7 (BioGRID) [PMID 34709727]; DHRS7 (BioGRID) [PMID 34709727].
CLEC4E interacts with DKC1 (BioGRID) [PMID 34709727]; DLAT (BioGRID) [PMID 34709727]; DNAJA3 (BioGRID) [PMID 34709727]; DNAJB11 (BioGRID) [PMID 34709727]; DNAJC3 (BioGRID) [PMID 34709727]; DPY19L1 (BioGRID) [PMID 33961781]; DSC3 (BioGRID) [PMID 34709727]; EFHD1 (BioGRID) [PMID 34709727]; EIF2AK3 (BioGRID) [PMID 34709727]; EMC1 (BioGRID) [PMID 34709727]; EMC10 (BioGRID) [PMID 34709727]; EMC2 (BioGRID) [PMID 34709727]; EMC3 (BioGRID) [PMID 34709727]; EMC4 (BioGRID) [PMID 34709727]; EMC8 (BioGRID) [PMID 34709727]; EMD (BioGRID) [PMID 34709727]; EPPK1 (BioGRID) [PMID 34709727]; ERLEC1 (BioGRID) [PMID 34709727]; ERLIN2 (BioGRID) [PMID 34709727]; ESYT1 (BioGRID) [PMID 34709727]; ESYT2 (BioGRID) [PMID 33961781]; ETFA (BioGRID) [PMID 34709727]; FAM3C (IntAct/BioGRID) [PMID 32296183]; FAM8A1 (BioGRID) [PMID 33961781, 34709727]; FANCI (BioGRID) [PMID 33961781].
CLEC4E interacts with FASTKD1 (BioGRID) [PMID 33961781]; FASTKD5 (BioGRID) [PMID 33961781]; FBF1 (BioGRID) [PMID 34709727]; FCER1G (BioGRID) [PMID 32296183]; FMC1 (BioGRID) [PMID 34709727]; FMR1 (BioGRID) [PMID 34709727]; FNDC3A (BioGRID) [PMID 34709727]; FRMD5 (BioGRID) [PMID 33961781]; FXR2 (BioGRID) [PMID 34709727]; FYN (BioGRID) [PMID 34709727]; FZD6 (BioGRID) [PMID 33961781]; GGT7 (BioGRID) [PMID 33961781]; GNAI3 (BioGRID) [PMID 34709727]; GNAS (BioGRID) [PMID 34709727]; GNB1 (BioGRID) [PMID 34709727]; GNB2 (BioGRID) [PMID 34709727]; GNG12 (BioGRID) [PMID 34709727]; GOLGB1 (BioGRID) [PMID 34709727]; GORASP2 (BioGRID) [PMID 34709727]; GPAT4 (BioGRID) [PMID 33961781]; GPC4 (BioGRID) [PMID 34709727]; GPI (BioGRID) [PMID 34709727]; GPX8 (BioGRID) [PMID 33961781]; GRWD1 (BioGRID) [PMID 34709727]; HADHA (BioGRID) [PMID 34709727].
CLEC4E interacts with HADHB (BioGRID) [PMID 34709727]; HLA-A (BioGRID) [PMID 34709727]; HLA-B (BioGRID) [PMID 33961781]; HLA-C (BioGRID) [PMID 33961781, 34709727]; HLA-DRB1 (BioGRID) [PMID 33961781]; HLA-F (BioGRID) [PMID 33961781]; HMOX2 (BioGRID) [PMID 34709727]; HSD17B12 (BioGRID) [PMID 34709727]; HYOU1 (BioGRID) [PMID 34709727]; IGF2R (BioGRID) [PMID 34709727]; IMMT (BioGRID) [PMID 34709727]; INF2 (BioGRID) [PMID 34709727]; INTS4 (BioGRID) [PMID 33961781]; IPO4 (BioGRID) [PMID 34709727]; IPO5 (BioGRID) [PMID 34709727]; IQGAP1 (BioGRID) [PMID 34709727]; ITGB1 (BioGRID) [PMID 34709727]; ITM2B (BioGRID) [PMID 34709727]; ITM2C (BioGRID) [PMID 34709727]; JPH1 (BioGRID) [PMID 34709727]; KARS1 (BioGRID) [PMID 34709727]; KCMF1 (BioGRID) [PMID 34709727]; KIF23 (BioGRID) [PMID 34709727]; KTN1 (BioGRID) [PMID 34709727]; LAMP1 (BioGRID) [PMID 34709727].
CLEC4E interacts with LANCL1 (BioGRID) [PMID 34709727]; LARS1 (BioGRID) [PMID 34709727]; LIG3 (BioGRID) [PMID 34709727]; LMAN1 (BioGRID) [PMID 34709727]; LMF1 (BioGRID) [PMID 33961781]; LMNB2 (BioGRID) [PMID 34709727]; LNPEP (BioGRID) [PMID 34709727]; LNPK (BioGRID) [PMID 34709727]; LONP1 (BioGRID) [PMID 34709727]; LRIG2 (BioGRID) [PMID 34709727]; LRRC59 (BioGRID) [PMID 34709727]; LSG1 (BioGRID) [PMID 34709727]; M6PR (BioGRID) [PMID 34709727]; MAGT1 (BioGRID) [PMID 33961781, 34709727]; MIA3 (BioGRID) [PMID 34709727]; MICOS13 (BioGRID) [PMID 34709727]; MMGT1 (BioGRID) [PMID 34709727]; MOSPD2 (BioGRID) [PMID 34709727]; MR1 (BioGRID) [PMID 33961781]; MROH1 (BioGRID) [PMID 33961781]; MRPL11 (BioGRID) [PMID 34709727]; MRPL54 (BioGRID) [PMID 34709727]; MRPS11 (BioGRID) [PMID 34709727]; MSH3 (BioGRID) [PMID 34709727]; MTDH (BioGRID) [PMID 34709727].
CLEC4E interacts with MYH10 (BioGRID) [PMID 34709727]; MYH14 (BioGRID) [PMID 34709727]; MYH9 (BioGRID) [PMID 34709727]; MYO18A (BioGRID) [PMID 34709727]; MYO1B (BioGRID) [PMID 34709727]; MYO1C (BioGRID) [PMID 34709727]; MYO1D (BioGRID) [PMID 34709727]; MYO5A (BioGRID) [PMID 34709727]; MYO6 (BioGRID) [PMID 34709727]; NAMPT (BioGRID) [PMID 34709727]; NDC1 (BioGRID) [PMID 34709727]; NDUFA4 (BioGRID) [PMID 34709727]; NDUFA9 (BioGRID) [PMID 34709727]; NKG7 (IntAct/BioGRID) [PMID 32296183]; NOC2L (BioGRID) [PMID 34709727]; NSDHL (BioGRID) [PMID 34709727]; NTPCR (BioGRID) [PMID 34709727]; NTSR1 (BioGRID) [PMID 33961781]; NUP210 (BioGRID) [PMID 34709727]; NUP35 (BioGRID) [PMID 34709727]; OPA1 (BioGRID) [PMID 34709727]; OSBPL8 (BioGRID) [PMID 34709727]; P4HA1 (BioGRID) [PMID 34709727]; PDCD6IP (BioGRID) [PMID 34709727]; PDHA1 (BioGRID) [PMID 34709727].
CLEC4E interacts with PDHB (BioGRID) [PMID 34709727]; PDHX (BioGRID) [PMID 34709727]; PDIA3 (BioGRID) [PMID 34709727]; PDIA4 (BioGRID) [PMID 34709727]; PDZD8 (BioGRID) [PMID 34709727]; PFKL (BioGRID) [PMID 34709727]; PFKP (BioGRID) [PMID 34709727]; PGAM2 (BioGRID) [PMID 33961781]; PGRMC1 (BioGRID) [PMID 34709727]; PGRMC2 (BioGRID) [PMID 34709727]; PIGU (BioGRID) [PMID 33961781]; PISD (BioGRID) [PMID 33961781]; PKP2 (BioGRID) [PMID 34709727]; PLD3 (BioGRID) [PMID 34709727]; POLDIP3 (BioGRID) [PMID 34709727]; POMGNT1 (BioGRID) [PMID 33961781]; POR (BioGRID) [PMID 34709727]; PPA1 (BioGRID) [PMID 34709727]; PPOX (BioGRID) [PMID 33961781]; PREB (BioGRID) [PMID 34709727]; PRKCSH (BioGRID) [PMID 34709727]; PRKDC (BioGRID) [PMID 34709727]; PTGES3 (BioGRID) [PMID 34709727]; PTK7 (BioGRID) [PMID 34709727]; PTPN1 (BioGRID) [PMID 34709727].
CLEC4E interacts with PURB (BioGRID) [PMID 34709727]; RAB10 (BioGRID) [PMID 34709727]; RAB11A (BioGRID) [PMID 34709727]; RAB18 (BioGRID) [PMID 34709727]; RAB1B (BioGRID) [PMID 34709727]; RAB21 (BioGRID) [PMID 34709727]; RAB29 (BioGRID) [PMID 33961781]; RAB3GAP1 (BioGRID) [PMID 34709727]; RAB3GAP2 (BioGRID) [PMID 34709727]; RAB7A (BioGRID) [PMID 34709727]; RAB8A (BioGRID) [PMID 34709727]; RACGAP1 (BioGRID) [PMID 34709727]; RBM14 (BioGRID) [PMID 34709727]; RBM33 (BioGRID) [PMID 34709727]; RCN1 (BioGRID) [PMID 34709727]; RDH11 (BioGRID) [PMID 33961781]; RFC3 (BioGRID) [PMID 34709727]; RIGI (BioGRID) [PMID 32513696]; RNF166 (IntAct/BioGRID) [PMID 28514442, 33961781]; RPA1 (BioGRID) [PMID 34709727]; RPA2 (BioGRID) [PMID 34709727]; RPA3 (BioGRID) [PMID 34709727]; RPN1 (BioGRID) [PMID 34709727]; RPN2 (BioGRID) [PMID 34709727]; RRBP1 (BioGRID) [PMID 34709727].
CLEC4E interacts with RRM2 (BioGRID) [PMID 34709727]; RRM2B (BioGRID) [PMID 34709727]; RTN4 (BioGRID) [PMID 34709727]; SAFB (BioGRID) [PMID 34709727]; SCNN1A (BioGRID) [PMID 33961781]; SEC16A (BioGRID) [PMID 34709727]; SEC22B (BioGRID) [PMID 34709727]; SEC23A (BioGRID) [PMID 34709727]; SEC23B (BioGRID) [PMID 34709727]; SEC24A (BioGRID) [PMID 34709727]; SEC24B (BioGRID) [PMID 34709727]; SFXN3 (IntAct/BioGRID) [PMID 28514442, 33961781]; SGPL1 (BioGRID) [PMID 33961781]; SH3BGRL3 (BioGRID) [PMID 34709727]; SLC25A11 (BioGRID) [PMID 34709727]; SLC25A13 (BioGRID) [PMID 34709727]; SLC25A19 (BioGRID) [PMID 33961781]; SLC30A7 (BioGRID) [PMID 33961781]; SLC30A9 (BioGRID) [PMID 33961781]; SLC38A10 (BioGRID) [PMID 33961781]; SLC7A11 (BioGRID) [PMID 33961781]; SLC7A5 (BioGRID) [PMID 34709727]; SLFN5 (BioGRID) [PMID 33961781]; SMCR8 (BioGRID) [PMID 34709727]; SMPD4 (BioGRID) [PMID 34709727].
CLEC4E interacts with SOAT1 (BioGRID) [PMID 34709727]; SPCS2 (BioGRID) [PMID 34709727]; SPG7 (BioGRID) [PMID 33961781]; SPINT2 (BioGRID) [PMID 34709727]; SPNS1 (BioGRID) [PMID 33961781]; SPTAN1 (BioGRID) [PMID 34709727]; SPTB (BioGRID) [PMID 34709727]; SPTBN2 (BioGRID) [PMID 34709727]; SQOR (BioGRID) [PMID 33961781]; SRPRA (BioGRID) [PMID 34709727]; SRSF9 (BioGRID) [PMID 34709727]; SSRP1 (BioGRID) [PMID 34709727]; STARD3 (BioGRID) [PMID 33961781]; STBD1 (BioGRID) [PMID 34709727]; STIM1 (BioGRID) [PMID 34709727]; STT3B (BioGRID) [PMID 34709727]; STX5 (BioGRID) [PMID 34709727]; STX8 (BioGRID) [PMID 34709727]; SUN1 (BioGRID) [PMID 34709727]; SUPT16H (BioGRID) [PMID 34709727]; SYAP1 (BioGRID) [PMID 34709727]; SYNE1 (BioGRID) [PMID 34709727]; SYNE2 (BioGRID) [PMID 34709727]; SYVN1 (BioGRID) [PMID 33961781]; TACC1 (BioGRID) [PMID 34709727].
CLEC4E interacts with TAP1 (BioGRID) [PMID 33961781]; TAPBP (BioGRID) [PMID 33961781]; TAPT1 (BioGRID) [PMID 34709727]; TAX1BP1 (BioGRID) [PMID 34709727]; TFAM (BioGRID) [PMID 34709727]; TFRC (BioGRID) [PMID 34709727]; TGFBR1 (BioGRID) [PMID 34709727]; TMEM199 (BioGRID) [PMID 34709727]; TMEM205 (BioGRID) [PMID 33961781]; TMEM214 (BioGRID) [PMID 33961781]; TMEM30A (BioGRID) [PMID 33961781]; TMEM59 (BioGRID) [PMID 34709727]; TMEM9 (BioGRID) [PMID 33961781]; TMOD1 (BioGRID) [PMID 34709727]; TMOD2 (BioGRID) [PMID 34709727]; TMOD3 (BioGRID) [PMID 34709727]; TMX1 (BioGRID) [PMID 34709727]; TNPO1 (BioGRID) [PMID 34709727]; TOMM22 (BioGRID) [PMID 34709727]; TOR1AIP2 (BioGRID) [PMID 34709727]; TP53 (BioGRID) [PMID 34709727]; TPM4 (BioGRID) [PMID 34709727]; TRIM13 (BioGRID) [PMID 34709727]; TRPM7 (BioGRID) [PMID 34709727]; TUBB3 (IntAct/BioGRID) [PMID 28514442, 33961781].
CLEC4E interacts with TWF1 (BioGRID) [PMID 34709727]; TXNDC5 (BioGRID) [PMID 34709727]; UBB (BioGRID) [PMID 33961781]; UBE2G2 (BioGRID) [PMID 34709727]; UBE2J1 (BioGRID) [PMID 34709727]; UBR4 (BioGRID) [PMID 34709727]; UBXN4 (BioGRID) [PMID 34709727]; UCHL1 (BioGRID) [PMID 34709727]; UFL1 (BioGRID) [PMID 34709727]; UGT8 (BioGRID) [PMID 33961781]; VAPA (BioGRID) [PMID 34709727]; VDAC1 (BioGRID) [PMID 34709727]; VDAC2 (BioGRID) [PMID 34709727]; VDAC3 (BioGRID) [PMID 34709727]; VEZT (BioGRID) [PMID 34709727]; VRK2 (BioGRID) [PMID 34709727]; WDR1 (BioGRID) [PMID 34709727]; WDR41 (BioGRID) [PMID 34709727]; WFS1 (BioGRID) [PMID 33961781]; WLS (BioGRID) [PMID 33961781, 34709727]; WRN (BioGRID) [PMID 34709727]; XPO5 (BioGRID) [PMID 34709727]; XRCC1 (BioGRID) [PMID 34709727]; XRCC5 (BioGRID) [PMID 34709727]; YARS1 (BioGRID) [PMID 34709727].
CLEC4E interacts with YTHDF1 (BioGRID) [PMID 34709727]; YTHDF2 (BioGRID) [PMID 34709727]; YTHDF3 (BioGRID) [PMID 34709727]; ZNF326 (BioGRID) [PMID 34709727].
CLEC4E is in a complex with FCER1G (CORUM) [PMID 28751441]; MS4A2 (CORUM) [PMID 28751441].